Organism: Homo sapiens
Source: ChEA3 tissue library, adipose
Content: genes co-expressed with the factor in samples of this tissue

Co-expressed genes (300):
FBXO3, PCMTD1, CREBL2, RNF146, STX7, ZBTB14, ATG14, SERINC1, SLU7, OXR1, DDHD2, CRBN, RABL3, ZNF25, FBXL3, ZDHHC17, CEP57, NHLRC3, SEPSECS, CERT1, BNIP2, TBC1D15, KAT2B, PLEKHF2, HNMT,
PHF10, ZMYND11, CASD1, POLI, CD46, GPBP1, SELENOP, EIF4E3, PPM1A, LMBRD1, METTL14, EMC2, PCMTD2, SACM1L, IGIP, CCDC50, TMEM167B, NR1D2, FAM107B, RMDN1, UBA2, RNF141, ENPP4, OSBPL9, ATF2,
THAP12, CAT, TAPT1, UGP2, ECM2, ACBD5, MFSD8, ZNF204P, NR2C1, GNAI1, PPP6C, CD164, CEPT1, CEP120, SNX5, WWP1, CSDE1, USPL1, FHIP2A, SETD3, CHURC1, PPP2R5C, GABPA, ANAPC4, TMEM50B,
VAMP4, MBTD1, RHOQ, SMARCE1, GGNBP2, CCNG2, AKAP7, TENT2, SAP30L, FCHO2, HMGB1, CHMP3, ZRANB2, CMPK1, PIK3CB, PLSCR4, RNF19A, TMEM168, TAF9B, RNF13, ERCC5, KMT5B, LRRCC1, DYNC1LI2, UBL3,
DPP8, SH3BGRL2, WBP4, SKAP2, RNF38, IKZF5, DCUN1D4, OSGIN2, GPR160, ANKRD46, CCNT2, CAPZA2, N4BP2L1, CNOT8, CCDC121, TSPAN12, CAV1, LPAR6, VTI1B, MDFIC, AIDA, RGS22, NDFIP1, ADAM22, TTC33,
MORF4L1, YTHDC1, RYK, MYZAP, UFL1, RCOR3, TIA1, TTC32, XPA, RNF180, LRRC70, SESTD1, NPY5R, ANXA1, AP1S2, TRAPPC6B, CCDC39, SLC66A3, ZNF441, PPP4R3B, FAM204A, SH3GLB1, VAMP3, PALMD, GCLC,
WDR48, C11orf58, SF3B1, ZNF449, ZNF224, CRYZL1, LEPROT, PPP3R1, AGTPBP1, ZMAT1, AFTPH, USP12, SRSF11, CEBPG, BCAP29, LPGAT1, CREBZF, ARLN, FBXO11, ODR4, CCDC82, KRCC1, FAM8A1, CGGBP1, ZNF24,
ADGRL4, DHX40, MTURN, KRIT1, ST13, MTF2, IFNGR1, GHR, GLCCI1, FRA10AC1, SEC62, CALM1, CTSO, ITM2A, TMEM150C, RAB33B, UBC, CLDND1, ZNF33A, FGL2, MYCT1, PRKAR2B, EFCAB14, C1orf115, CD36,
SERINC3, GPC3, RBM26, ARGLU1, ABCA5, DORIP1, DDX59, TTC14, TRMT13, NEK7, CPED1, H2AZ2, REEP5, ZNF84, FEZ2, KLF11, SLC25A36, NIPSNAP3B, ZNF326, FANCL, GATAD1, ARL15, TENM1, PRKAR1A, TTPA,
HSD17B11, RMND5A, MIMS2, TTF1, KLHL24, PAFAH1B1, HECA, ITM2B, ASPH, CLIC2, LVRN, RCBTB2, YPEL2, PPP3CB, SEPTIN2, EOGT, ANKRD10, FOXJ3, ARPP19, FMO4, RBM3, ELAPOR2, RIOK3, SENP6, PTGER3,
KBTBD3, SGCB, ARHGAP42, NAB1, ANGEL2, THOC1, ITGB1BP1, CBR4, MAOA, ULK2, LRRIQ3, AP000445.1, ALDH2, VPS29, MOAP1, SCP2, FOXN2, RNPC3, AGO4, PNISR, NR3C1, PLPBP, MBD2, PCNP, TXNIP,
KLHDC1, VWA5A, NXT2, ZFAND1, RNF14, LUC7L2, CHMP2B, FBXL5, LANCL1, THUMPD1, MAPK8, RAP1B, PCDHB4, TSN, PKN2, FYRD1, PTBP2, IMPG1, KBTBD2, MARCHF7, GIMAP2, TAB2, PHKB, NEK3, SYPL1

Transcription factor: HBP1 (HMG-box transcription factor 1)
